PIK3CG (phosphatidylinositol-4,5-bisphosphate 3-kinase catalytic subunit gamma)
Homo sapiens, PTMsigDB

Category: kinase substrate sites from in vitro kinase-to-phosphosite screens

Substrates and sites (5):
- EIF5B (eukaryotic translation initiation factor 5B): S137
- HDGFL2 (HDGF like 2): S370
- RPS27A (ribosomal protein S27a): S20
- OSBP (oxysterol binding protein): S193
- PIK3R5 (phosphoinositide-3-kinase regulatory subunit 5): S72; S82; S46
